Organism: Homo sapiens
Source: Human Phenotype Ontology gene annotations

Genes with this phenotype in their diseases (1):
- CITED2 (Cbp/p300 interacting transactivator with ED-rich tail 2): Atrial septal defect, sinus venosus type (ORPHA:99105, occasional)

Phenotype: Automatic atrial tachycardia
Chronic supraventricular tachycardia predominantly seen in childhood.
Identifier: HP:0011700
Parent terms: is a Atrial arrhythmia
